microRNA set: GAGCCGA
Species: Gallus gallus
Database: miEAA, miRBase Seed family mature

microRNAs (1):
- gga-miR-1581
